Gene set: epidermal cell fate specification (GO:0009957)
Species: Caenorhabditis elegans
Database: WormEnrichr library GO Biological Process AutoRIF Predicted zscore
Set type: genes predicted for the term from their co-expression with genes already linked to it

Genes (200):
sto-1, let-19, unc-5, miz-1, ags-3, hlh-14, ptp-3, sor-1, scd-1, igcm-3, cki-1, epn-1, lin-17, arrd-25, dlg-1, spig-12, nra-3, hmg-1.1, dsh-1, dpy-22, ced-11, lron-11, F09C8.2, apb-1, efn-2,
nhr-25, spc-1, dgn-1, bet-2, ftt-2, C40A11.6, C33D9.6, tsp-17, arrd-4, vab-3, madd-2, pat-9, cnt-2, C08F1.11, irx-1, myrf-2, F53B3.5, Y65A5A.1, gei-4, tbx-2, ncam-1, hpk-1, sdn-1, jmjd-3.1, fox-1,
ceh-27, apl-1, F58H1.5, ebax-1, ptrn-1, ergi-1, cst-1, ldb-1, ZK512.1, lit-1, F47G4.4, afd-1, C56E6.2, ceh-32, pha-4, dpy-21, C16H3.3, F13C5.2, epc-1, rho-1, goa-1, F33G12.6, tcl-2, B0286.1, ceh-6,
mec-8, mig-10, mig-13, R03H10.2, syd-9, vab-23, ceh-16, baz-2, cfz-2, C17H11.6, set-19, sup-37, F11D5.1, flcn-1, F14B4.1, EEED8.15, unc-6, magu-2, F59C12.3, bath-9, lrch-1, chd-3, skr-21, nsy-1, unc-130,
C06A6.2, T28F4.1, efhd-1, ceh-37, syd-2, cbp-1, cec-1, C05E11.3, sax-3, F57G12.1, plr-1, W06H8.6, mab-20, ceh-20, let-526, R02D5.1, F52G3.1, F43G6.4, K04B12.2, W03G11.4, sfrp-1, zag-1, fbxc-51, nlr-1, din-1,
faxc-1, nhr-46, egl-30, puf-9, tlp-1, inso-1, sup-12, F33E2.5, grdn-1, lgl-1, syg-2, zfp-1, C05A9.2, T26C12.3, cpg-24, F20C5.6, R148.5, K09F5.6, C05D9.7, bath-38, C52B9.8, hmg-11, hil-3, let-607, dpy-27,
T02E9.5, F46H5.4, W04A8.4, eya-1, pqn-80, pros-1, cdc-14, dct-1, mig-2, nova-1, Y67D8C.9, Y49A10A.2, ceh-34, bed-2, ceh-86, mig-15, somi-1, kal-1, unc-62, pbrm-1, alg-1, cey-1, daf-19, mls-2, mnp-1,
C34F6.9, F57A8.1, cwn-2, ncx-3, sox-2, ddr-2, toca-1, rabr-1, ttyh-1, gldi-4, T09B4.5, pptr-1, lin-66, exc-4, pqn-53, pxd-1, ham-2, pmk-1, M03D4.4, atf-6, chd-7, asd-2, unc-84, nsy-4, casc-3
